# toll-like receptor signaling pathway

Organism: Homo sapiens
Source: Gene Ontology annotations
Aspect: biological process
Evidence codes: IBA biological aspect of ancestor; IDA direct assay; IEA electronic annotation; ISS sequence or structural similarity; NAS non-traceable author statement; TAS traceable author statement

The series of molecular signals initiated by a ligand binding to a toll-like receptor of a target cell. Toll-like receptors directly bind pattern motifs from a variety of microbial sources to initiate an innate immune response.

Genes annotated directly (28):
- BCL10 (BCL10 immune signaling adaptor): involved in, IDA PMID:16831874
- CTSS (cathepsin S): involved in, TAS
- IRAK1 (interleukin 1 receptor associated kinase 1): involved in, NAS PMID:38961291; TAS
- IRAK2 (interleukin 1 receptor associated kinase 2): involved in, NAS PMID:38961291
- IRAK4 (interleukin 1 receptor associated kinase 4): involved in, TAS PMID:21269878; NAS PMID:38961291; TAS
- LRRC19 (leucine rich repeat containing 19): involved in, IBA
- LY96 (lymphocyte antigen 96): involved in, IDA PMID:14607928
- MAPKAPK2 (MAPK activated protein kinase 2): involved in, ISS; IBA; IEA
- MAPKAPK3 (MAPK activated protein kinase 3): involved in, ISS; IBA; IEA
- MYD88 (MYD88 innate immune signal transduction adaptor): involved in, NAS PMID:38961291
- NFKBIZ (NFKB inhibitor zeta): involved in, IEA
- PLCG2 (phospholipase C gamma 2): involved in, ISS (occurs in dendritic cell); IEA
- RPS6KA3 (ribosomal protein S6 kinase A3): involved in, ISS; IEA
- TICAM1 (TIR domain containing adaptor molecule 1): involved in, IDA PMID:12471095
- TIFAB (TIFA inhibitor): acts upstream of or within, IDA (has input TRAF6) PMID:26458771 | involved in, IBA
- TLR1 (toll like receptor 1): involved in, IDA PMID:16893894; IEA; IBA
- TLR10 (toll like receptor 10): involved in, IEA; IBA
- TLR2 (toll like receptor 2): involved in, IDA PMID:16893894; IEA; IBA
- TLR3 (toll like receptor 3): involved in, IDA PMID:18172197
- TLR4 (toll like receptor 4): involved in, IDA PMID:14607928; IEA
- TLR5 (toll like receptor 5): involved in, IEA; IBA
- TLR6 (toll like receptor 6): involved in, IEA; IBA
- TLR7 (toll like receptor 7): involved in, IBA
- TLR8 (toll like receptor 8): involved in, IBA
- TLR9 (toll like receptor 9): involved in, IDA (occurs in intestinal epithelial cell; occurs in basolateral plasma membrane; occurs in intestinal epithelial cell; occurs in apical plasma membrane) PMID:17128265; IBA; IEA
- TRAF2 (TNF receptor associated factor 2): acts upstream of or within, IDA PMID:26458771
- TRAF3 (TNF receptor associated factor 3): involved in, IDA PMID:18222170; ISS; IEA
- UNC93B1 (unc-93B1 regulator of TLR signaling): involved in, IEA

Complexes and other annotated entities (3):
- Myddosome core complex: involved in, NAS PMID:38961291
- TLR1-TLR2 toll-like receptor complex: involved in, IDA PMID:16893894
- LY96-TLR4 toll-like receptor complex: involved in, IDA PMID:14607928

Further genes annotated to more specific terms (18):
IKBKB, RAB11FIP2, TNIP1, CD300LF, TNIP3, IRF3, HSPD1, CD274, IRAK3, TRAF6, TIRAP, RELA, TICAM2, MAP3K7, REG3G, BTK, PRKCE, SCIMP

Identifier: GO:0002224
Synonyms: TLR signaling pathway; toll-like receptor signalling pathway
Parent terms: is a pattern recognition receptor signaling pathway
Child terms with annotated genes: MyD88-dependent toll-like receptor signaling pathway (16); MyD88-independent toll-like receptor signaling pathway (14); TIRAP-dependent toll-like receptor signaling pathway (1); toll-like receptor TLR1:TLR2 signaling pathway (4); toll-like receptor TLR6:TLR2 signaling pathway (4)
